IVIC syndrome
Rattus norvegicus, Alliance of Genome Resources disease annotations

A syndrome characterized by radial ray defect of variable severity, mixed congenital hearing loss, mild thrombocytopenia, and external ophthalmoplegia that has material basis in heterozygous mutation in the SALL4 gene on chromosome 20q13.2.

Identifier: DOID:0111381
Synonyms: Instituto Venezolano de Investigaciones Cientificas syndrome; oculo-oto-radial syndrome; oculootoradial syndrome; OORS; radial ray defects, hearing impairment, external ophthalmoplegia, and thrombocytopenia
Parent terms: is a autosomal dominant disease; is a imperforate anus; is a thrombocytopenia; is a syndrome; is a ophthalmoplegia; is a Congenital Hand Deformities; is a Bilateral Hearing Loss
Evidence codes: IEA electronic annotation

Associated genes (1):
- Sall4 (spalt-like transcription factor 4): implicated via orthology, IEA based on SALL4 (Hsa)
